histone H4K16 deacetylase activity, hydrolytic mechanism
Homo sapiens, Gene Ontology annotations

Catalysis of the reaction: histone H4 N6-acetyl-L-lysine (position 16) + H2O = histone H4 L-lysine (position 16) + acetate. This reaction represents the removal of an acetyl group from lysine at position 16 of the histone H4 protein.

Identifier: GO:0034739
Synonyms: histone deacetylase activity (H4-K16 specific); histone H4-K16 deacetylase activity
Parent terms: is a histone H4K deacetylase activity; is a histone deacetylase activity, hydrolytic mechanism
Aspect: molecular function
Evidence codes: IDA direct assay

Genes annotated directly (1):
- HDAC9 (histone deacetylase 9): enables, IDA (occurs in macrophage) PMID:28855441
